# Myelofibrosis

Organism: Homo sapiens
Source: Enrichr library GeDiPNet 2023
Set type: genes associated with a disease
Resource: http://gedipnet.bicnirrh.res.in/

Genes (13):
CALR, EZH2, GFI1B, JAK2, MPIG6B, MPL, NBEAL2, SH2B3, SRC, TBXAS1, TET2, TP53, VPS45
